# ZNF57 (zinc finger protein 57)

Organism: Homo sapiens
Source: ChEA3 tissue library, skin
Content: genes co-expressed with the factor in samples of this tissue

Co-expressed genes (300):
NWD2, SDR9C7, TPPP2, ACTR3BP4, OVOL1, PTF1A, AP000322.53, CH507-396I9.3, SYCN, RP11-118B18.3, GSX2, C7orf57, VN1R69P, SLC10A6, TNRC18P1, XKRX, KRT23, TEX12, AC091813.2, PYDC1, IL20, HNRNPA1P27, ARC, DEFB103A, LL0XNC01-131B10.2,
GADD45B, PLCXD2, RNF223, NLRP10, RP11-18M17.1, DEFB103B, THAP12P3, OR14I1, RNASE7, CRB3, FBXW4P1, DENND1C, RASGEF1B, MARK2P8, RP11-314N13.10, LDC1P, OACYLP, CTD-2410N18.5, FCHSD1, RPEP6, TRPV3, ADAD1P2, ACP7, MYCT1, OASL,
RAET1E, SLC6A14, ACTR3BP5, FKBP15, KRT17P6, PELI1, SDCBP2, ARL5B, DEDD2, TMPRSS11F, MARK2P6, PNP, RP11-22N12.2, TENT5B, VPS4B, SOWAHC, DHDH, ATP5PD, LCE1B, KLK9, LNX1, CARD18, LCE4A, ATF3, AP000568.2,
LCE3E, DHRS9, RP11-142C4.4, CLDN17, HCG4P11, SERPINB7, DAPP1, KCNK1, CCK, YOD1, HCG4, PPP1R15A, IPPK, USP2, ARRDC4, AC010904.1, UBE2FP2, EIF4A1, KB-1410C5.1, RNF39, SIRT1, TAF1D, RP5-1068B5.1, HSPB8, SCX,
EIF4A2, TMEM45B, CALB2, SLC25A25, EIF4HP1, MAFA, RP4-717M23.2, IFNL4, TAF4B, ANKRD30BP3, LIPM, RP11-568K15.2, MCCD1P2, GCOM1, ZNF165, MBD1, MPZL3, RNF225, ST13P12, ITPKC, ZNF736P10Y, PLCXD1, SNRPCP11, RP11-290I21.2, AC108059.1,
CTB-102L5.4, LCE1A, MSMP, RNASE13, HSPA1B, CSRNP1, RNF103-CHMP3, RNF222, PSG7, RP1-43O17.2, C12orf56, RLF, PLPPR5, LCE1C, LCE2D, IL36R, GS1-184P14.2, LCE2C, CYP2D7, DMKN, ELOVL7, TMPRSS13, ADAP2, CHIC2, KRT17P2,
KLHL21, GDAP1L1, KRT8P19, IGFL3, TMEM238L, ST13P20, DNAJB1, EFNA1, SPINK1, TAFA1, SEM1P1, RP11-100G15.7, SPAG1, PPIAP10, IGFL2, LSMEM1, GALR3, IL38, H2AC2P, GLRX5, TRBV23OR9-2, NECTIN4, KLC3, GGCT, CHMP4C,
TMEM86A, ESYT3, RPL37P6, GRB14, RP11-689E3.2, ANKRD22, RP11-707G14.8, ADGRF4, NEU2, SRP68P2, PRR9, CYP2C18, HSPD1P10, RASD2, MAP7, WDR53, RP3-399J4.2, RP11-468N14.6, PCMTD1P2, EHF, GRB7, LCE6A, RP5-1061H20.3, ELL, KRT78,
HAS1, EPS8L1, SERPINA12, TMEM79, PABPC1P7, RDH12, KBTBD8, GPR87, AQP9, MYO5B, SEC13P1, FAM89A, LIPN, FAM131C, SATL1, OXSR1, SDR16C5, CTD-2083E4.5, PLB1, INSM2, SLC31A2, CLIC5, RP11-321E2.7, PGAP2, HCG4B,
RAB5A, RP11-972P1.8, PSORS1C1, RP11-63E16.1, DUSP14, IFNL3P1, SYT14P1, DENND2C, POF1B, TSTD1, DEFB1, MAOA, UBE2D3, ALG1L3P, HOMER1, OR10AH1P, PRSS22, TMEM40, MAB21L4, GRHL1, USP38, ZNF770, RPL23AP80, ILRUN, ATG2A,
OVGP1, CERS3, AK6P1, SLPI, SIGLEC17P, B4GALNT3, SREK1IP1, BICD2, CRYBG2, AC079325.5, RAB27B, MAFF, JUNB, TBC1D26, IL1R2, FAM110C, IER5, CDS1, ACAD8, RP11-162O14.1, RP11-162O14.2, FAM25BP, JSRP1, NFIL3, IL20RB,
LYPD5, RP11-96C23.12, GADD45G, CEBPA, MARCHF7, C1DP2, NRARP, RP1-172H20.4, HOOK1, DLX5, RP11-30M20.1, AC254788.1, CFAP53, IL36RN, BSPRY, RPL32, CAPNS2, OTUB2, PPP2CA, TAGLN3, RP11-321E2.8, NUP58, NIPAL4, RP11-64B16.2, JUN
